Gene list: Human - PBMC - L3 - Memory Regulatory T
Species: Homo sapiens
Database: Harmonizome dataset HuBMAP Azimuth Cell Type Annotations
Set type: cell type
Association: gene-cell type associations by differential expression of gene across cell types
Measurement: gene expression by RNA-seq

Genes (9):
B2M, NCOR2, FOXP3, S100A4, FCRL3, TIGIT, RTKN2, IKZF2, CTLA4
